sterol binding (GO:0032934)
Caenorhabditis elegans, WormEnrichr library GO Molecular Function 2018

Set type: genes annotated to a Gene Ontology molecular function

Genes (9):
- obr-4 (Oxysterol-binding protein)
- nap-1 (Nucleosome assembly protein 1-like 1)
- obr-1 (Oxysterol-binding protein)
- obr-2 (Oxysterol binding protein;Oxysterol-binding protein)
- obr-3 (PH domain-containing protein)
- grd-2 (Ground-like domain-containing protein)
- mec-2 (Band 7 domain-containing protein;Mechanosensory protein 2)
- erl-1 (Erlin)
- chup-1 (Cholesterol uptake protein 1)
